Set: fibrotic
Species: Homo sapiens
Database: Harmonizome dataset GeneRIF Biological Term Annotations
Set type: biological term
Association: gene-biological term associations from literature-supported statements describing functions of genes
Measurement: association by literature curation

Genes (128):
- IFNG (interferon gamma)
- CYGB (cytoglobin)
- THBS1 (thrombospondin 1)
- CAV1 (caveolin 1)
- UNC119 (unc-119 lipid binding chaperone)
- SFTPC (surfactant protein C)
- HIF1A (hypoxia inducible factor 1 subunit alpha)
- MSN (moesin)
- CD40LG (CD40 ligand)
- LRP1 (LDL receptor related protein 1)
- NOX4 (NADPH oxidase 4)
- EGFR (epidermal growth factor receptor)
- NFE2L2 (NFE2 like bZIP transcription factor 2)
- IL13 (interleukin 13)
- TGFB2 (transforming growth factor beta 2)
- MIR200C (microRNA 200c)
- PTK2 (protein tyrosine kinase 2)
- CFTR (CF transmembrane conductance regulator)
- CD99 (CD99 molecule (Xg blood group))
- CXCL10 (C-X-C motif chemokine ligand 10)
- CCN2 (cellular communication network factor 2)
- IL18 (interleukin 18)
- SPHK1 (sphingosine kinase 1)
- PDGFB (platelet derived growth factor subunit B)
- SPARC (secreted protein acidic and cysteine rich)
- CSRP1 (cysteine and glycine rich protein 1)
- NR1I2 (nuclear receptor subfamily 1 group I member 2)
- PLG (plasminogen)
- AIF1 (allograft inflammatory factor 1)
- SMAD4 (SMAD family member 4)
- GRAP (GRB2 related adaptor protein)
- RNASE3 (ribonuclease A family member 3)
- ENPP2 (ectonucleotide pyrophosphatase/phosphodiesterase 2)
- FBLN5 (fibulin 5)
- RBP1 (retinol binding protein 1)
- NRG1 (neuregulin 1)
- LGALS3 (galectin 3)
- ITGB3 (integrin subunit beta 3)
- ABCA3 (ATP binding cassette subfamily A member 3)
- MIR214 (microRNA 214)
- CD34 (CD34 molecule)
- COL3A1 (collagen type III alpha 1 chain)
- HMGB1 (high mobility group box 1)
- SPP1 (secreted phosphoprotein 1)
- DCN (decorin)
- IDH2 (isocitrate dehydrogenase (NADP(+)) 2)
- ALMS1 (ALMS1 centrosome and basal body associated protein)
- CRYAB (crystallin alpha B)
- COMP (cartilage oligomeric matrix protein)
- PLOD2 (procollagen-lysine,2-oxoglutarate 5-dioxygenase 2)
- MET (MET proto-oncogene, receptor tyrosine kinase)
- PDGFRA (platelet derived growth factor receptor alpha)
- POSTN (periostin)
- IL6 (interleukin 6)
- TGFB1 (transforming growth factor beta 1)
- IL1RN (interleukin 1 receptor antagonist)
- COL1A1 (collagen type I alpha 1 chain)
- FOSL1 (FOS like 1, AP-1 transcription factor subunit)
- TPSAB1 (tryptase alpha/beta 1)
- RAC1 (Rac family small GTPase 1)
- ZEB2 (zinc finger E-box binding homeobox 2)
- SERPINE1 (serpin family E member 1)
- TSLP (thymic stromal lymphopoietin)
- ZEB1 (zinc finger E-box binding homeobox 1)
- APCS (amyloid P component, serum)
- SRSF2 (serine and arginine rich splicing factor 2)
- TGFBR1 (transforming growth factor beta receptor 1)
- CMA1 (chymase 1)
- U2AF1 (U2 small nuclear RNA auxiliary factor 1)
- CCL7 (C-C motif chemokine ligand 7)
- JAK2 (Janus kinase 2)
- PTEN (phosphatase and tensin homolog)
- ENG (endoglin)
- TIMP2 (TIMP metallopeptidase inhibitor 2)
- CCL2 (C-C motif chemokine ligand 2)
- SNAI1 (snail family transcriptional repressor 1)
- IDH1 (isocitrate dehydrogenase (NADP(+)) 1)
- FN1 (fibronectin 1)
- PTN (pleiotrophin)
- HGF (hepatocyte growth factor)
- MMP2 (matrix metallopeptidase 2)
- NPPB (natriuretic peptide B)
- FGF9 (fibroblast growth factor 9)
- PTGS2 (prostaglandin-endoperoxide synthase 2)
- IL17A (interleukin 17A)
- JUN (Jun proto-oncogene, AP-1 transcription factor subunit)
- COL1A2 (collagen type I alpha 2 chain)
- MUC1 (mucin 1, cell surface associated)
- F2RL1 (F2R like trypsin receptor 1)
- MIR21 (microRNA 21)
- NLRP3 (NLR family pyrin domain containing 3)
- MIR154 (microRNA 154)
- AOC3 (amine oxidase copper containing 3)
- RSPO1 (R-spondin 1)
- CD177 (CD177 molecule)
- BMP4 (bone morphogenetic protein 4)
- F10 (coagulation factor X)
- CCN1 (cellular communication network factor 1)
- VEGFA (vascular endothelial growth factor A)
- METAP2 (methionyl aminopeptidase 2)
- TWIST1 (twist family bHLH transcription factor 1)
- ETFB (electron transfer flavoprotein subunit beta)
- ASIC3 (acid sensing ion channel subunit 3)
- MLXIPL (MLX interacting protein like)
- MPL (MPL proto-oncogene, thrombopoietin receptor)
- SOD3 (superoxide dismutase 3)
- FLI1 (Fli-1 proto-oncogene, ETS transcription factor)
- MIR17 (microRNA 17)
- GSK3B (glycogen synthase kinase 3 beta)
- WNT7B (Wnt family member 7B)
- PPARG (peroxisome proliferator activated receptor gamma)
- CD1D (CD1d molecule)
- APOA1 (apolipoprotein A1)
- WNT5A (Wnt family member 5A)
- ITGA11 (integrin subunit alpha 11)
- AKT1 (AKT serine/threonine kinase 1)
- CCR7 (C-C motif chemokine receptor 7)
- IGFBP5 (insulin like growth factor binding protein 5)
- CD44 (CD44 molecule (IN blood group))
- EGR1 (early growth response 1)
- CCL18 (C-C motif chemokine ligand 18)
- EDN1 (endothelin 1)
- NAB2 (NGFI-A binding protein 2)
- CALR (calreticulin)
- SERPINH1 (serpin family H member 1)
- ITGAV (integrin subunit alpha V)
- AGER (advanced glycosylation end-product specific receptor)
- SPAG9 (sperm associated antigen 9)
